Thoracic thymus_CT1_erythroid
Homo sapiens, Harmonizome dataset HuBMAP ASCT+B Augmented with RNA-seq Coexpression

Set type: cell type
Association: gene-cell type associations from curated genetic association studies
Measurement: association by various assays and literature curation

Genes (10):
AHSP, ALAS2, BLVRB, FAM178B, HBA1, HBA2, HBB, HBG1, HBG2, HBM
